# Hnf1a (HNF1 homeobox A) (part 4 of 4)

Organism: Mus musculus
Source: TFLink, small- and large-scale evidence

Targets, continued:
Large2, Rapgef6, St6galnac3, Npsr1, Map3k3, Dnajc21, Galnt18, Hsd17b10, Soat2, Rnf2, Tspan4, Cpsf3, Elk4, Steap1, Ppp1r1c, Gm5134, Pik3ca, Nlgn1, Rbck1, Tlx3, Ntng1, Erich3, Lbr, H2-T22, Kcns1,
Fam131b, Sh3bgrl2, Rab18, Eef1akmt1, Ctdp1, Mbd4, Sds, Rtn4rl1, Srsf2, Zfp715, Cpne5, Pwwp2b, Tomm70a, Abcc10, Fam114a1, Mark2, Trim23, Fsd1, Cdc50a, Mettl6, Ltbp2, Trim67, Olfml2a, Fa2h, Hps3,
Evi5, Gpr156, Fbxo5, Prss56, Il7, Kirrel2, Ints12, Tpi1, Tfb2m, Chtf8, Btbd3, Rab3ip, Ctnnd2, Hpcal4, Tiam1, Drgx, Ptprb, Pgrmc2, Plekhg6, Krtap10-31, Cbln1, Cryz, Plin2, Zbtb8os, Slc66a2,
Flt1, Lypd6b, Marveld2, Pik3cb, Npnt, Trim15, Myh7b, Nup153, Get4, Mtres1, Cert1, Slc12a9, Slc47a2, Foxj3, Fbxo43, Pcdhac1, Kif18b, Tmem184b, Cys1, Rnf167, Smarcc1, Hps4, Basp1, Ogt, Ddb2,
Cbx2, Samtor, Scube1, Elovl3, Tent5b, Vars1, Qrsl1, Vav2, Rusc2, Trappc8, Morn1, Twist1, Figla, Med12, Amigo1, H2ac18, Hsf4, Mapk8ip2, Ino80b, Cep128, Polr2b, Fam193a, Kcnk9, Acd, Mbtps1,
Hsp90aa1, Mrps21, Zbtb39, Gm10801, Lypd2, Pnisr, Zpbp, Robo2, Slc4a2, Trp53bp1, Myo10, Aspm, Gprc5b, Psmc3ip, Fgfr3, Gchfr, Aup1, Gps1, Asf1a, Slc17a5, Lsr, Brd1, Myo15b, Gfm2, Stt3b,
Sptb, Gkap1, Timm21, Ggta1, Lingo1, Smim10l1, Il17b, Plp2, Larp1, Il17rc, Fam181b, Foxi3, Vamp8, Tpr, Szt2, Ift140, Ndufs3, Acbd3, Anapc5, Uap1, Dlg5, Gpr137b, Adcy2, Dusp5, Rasl11a,
Rnf6, Chrnb2, Rab10, Paqr6, Sgo1, Npas2, Nrip2, Fgf10, Ackr2, Mbp, Ppp1r15a, Suz12, Mvb12a, Pf4, Shisa6, Bsnd, Myom3, Hormad1, Neil3, Spaar, Hectd1, Slc25a42, Gtf3c2, Ccdc157, Zim1,
Shroom1, Fam216a, Fyn, Kpnb1, Lrrc4, Eid1, Rnaset2b, Akr7a5, Gtf2ird1, Dlk1, Psmd9, Cimap1b, Chrdl2, Kpna6, C8g, Pus7l, Med26, Sgk2, Zfp619, Mxd4, Pkd1, Yap1, Krt8, Tal1, Rock1,
Cry1, Ngrn, Gnai2, Dtd2, Lrrc47, Aspscr1, Ddrgk1, Pnliprp2, Med28, AU015836, Tet2, Mtmr1, Cnot11, Nubp2, Gdap1l1, Clk2, Prss16, Pla2g10, Suv39h2, Acer3, Ankrd13d, Ifnar2, Krt13, Tle2, Clic3,
Zfp69, Ncoa6, Gpr137, Xpo1, Steap4, Pou2af3, Shld1, Etv3, Ccdc63, Prss42, Dpp9, Slc6a13, Mfap1b, Heatr3, Qrich2, Atp8b2, Spata21, Pdgfrb, Pdzd8, CN725425, Fntb, Jdp2, Npm1, Wdr36, Rab9b,
Slc49a3, 1700003F12Rik, Hpd, 9530068E07Rik, Gm28051, Gcnt1, Igsf3, Tcf24, Dis3l2, Emc7, Rfc1, Npepl1, Arid1a, Katnbl1, Bag5, Arf6, Setbp1, Prmt2, Vcpkmt, Gins4, Mtdh, Rabgef1, Lyst, Gtf2e2, Atg2a,
Ccdc40, Ccnt1, Adsl, Hsf2bp, Triobp, Lyar, Gstm1, Prdm5, Glg1, Rnf114, Zfp930, Or1ab2, Pigz, Gtf2b, Akirin2, Slc25a20, Tusc1, Ubb, Ptprg, Ccm2, Eif4ebp1, Trdmt1, Mapkapk2, Pglyrp1, Fbxl21,
Kdm4a, Liph, Slc46a3, Stpg1, Junb, Zgrf1, Htr6, Btbd18, Glp1r, Bmal1, Cep41, Abhd14a, Trim11, Plekhg2, Dchs1, Ncbp3, Ccpg1, Slc5a11, Trmt61a, Gpr27, Trim39, Kif5c, Fdft1, Ttc5, Nap1l5,
M6pr, Plekhh3, Rnaset2a, Rhbdl3, Atad2, Nt5dc2, Fbxl13, Rgma, Cds2, Brd8, P3r3urf, Or8s8, Slc60a2c, Samsn1, Pramel1, Ginm1, Retreg2, Xrn2, Naxd, Cpne7, Det1, Etfdh, Pou5f2, Elf2, Ndn,
Zdbf2, Papolb, Lrrc9, Ifitm5, R3hcc1, Ifitm10, Pttg1ip, Dyrk3, Tmem269, Cfl1, Gfra2, Wdr35, Camk2n2, Prkar2b, Icmt, Pkp4, F3, Tmtc1, Ugt8a, F12, Tmem106b, Wnt6, Ube2r2, Map1s, Pmm2,
Zfp27, Chrd, Iqce, Exoc7, Zcchc18, Prnp, Zfp358, Zfp369, Prpf40b, Rnf103, Prelid3a, Acsl6, Blzf1, Crhr2, Mnt, Eftud2, Sugct, Recql5, Sfxn3, Rap2c, Gm44503, Syngr2, Aars2, Or6d12, Sack1e,
Arsi, Rasa3, Mrgpre, Bahd1, Aar2, Peds1, Atp13a4, Rbx1, Tmed3, Syngr3, Zfx, Smarcc2, Lrrc46, Phlda1, Rhod, Uchl3, Stx4a, Endou, Tmprss6, Pwwp2a, Hyls1, Lta, Clstn3, Csnk1e, Tigar,
Tdp2, Pcnt, Acsm3, Noxo1, Aif1l, Mrpl2, Tgfbr1, Ulk2, Igf2bp1, Bbip1, Fstl4, Larp4, 4933408J17Rik, Kdsr, Gm10775, Nsg1, Plcg1, Map3k9, P4hb, Lmf2, Polr2h, Erbin, Armh1, Limk1, Cacnb1,
Igsf8, Ovol1, Pld2, Eed, Bysl, Ap5z1, Nt5el, Zc3h15, Slc9a7, Gabarapl2, Galnt12, Ptprk, Kat14, Snapc3, Mapk1ip1l, Cimip2b, Ntn4, Pdcd11, Cd44, Psma7, Zfyve9, Atcay, Cacng2, Fhod1, Pbp2,
Asgr1, Gnai3, Arl8a, Cda, Kpna4, Aamp, Garin5a, Lhfpl6, D630036H23Rik, Majin, Adra1d, Msantd3, Dnaja4, Ppp1r13b, Vsx2, Dmtn, Lonp2, Sass6, Cerkl, Tctn1, Cltc, Spc25, Neu2, Plaur, Nnat,
Txndc5, Pcsk9, Sod1, Timmdc1, Sdc2, Zfand3, Ctnnal1, Coro1b, Abcc3, D330020A13Rik, Slc8a2, Btbd17, Trabd2b, Tmem240, Cfap251, Slc44a2, Cyb5d1, Tmem25, Tppp3, Fbxl7, Mycn, Exoc3, Slc8b1, Gabra4, Fhl2,
Emilin2, Sys1, Fbxo30, Trmt11, Dio1, Tac1, Skap2, Gfi1b, Airim, Pard3, Pigm, Acap1, Cdyl, Phf13, Prlhr, Polr2g, Pias3, Dipk1a, Csrnp2, Ccnj, Grtp1, Il27, Ceacam16, Gpr165, Slc25a40,
Nlgn2, Tmem126b, Ak9, Samd5, Gltp, Cldn5, Fam163a, Helq, Prss46, Cnnm2, Hpn, Stard7, Aim2, Vdac1, Comtd1, Ccdc200, Pias1, Top1mt, Gpr143, Cwc22, Specc1, Apc, Gsto1, Mettl28, Hrob,
Mbnl1, 4930544G11Rik, Cnppd1, Ccdc38, Tdrkh, Ccni, Smim1, Ostf1, Calcb, Rc3h2, Edar, Brdt, Bsg, Prdm16, Eif1a, Nat8f2, Eefsec, Sema4g, Mybl2, Map6d1, Trmt13, Pxmp2, Fancl, Fancm, 9230112D13Rik,
Inava, Psmb8, Bpifb1, Dctn5, Exoc4, Ppih, Smoc1, Fbxo11, Mtf2, Mapk3, Unc5c, Pidd1, Inca1, Acsm1, Pofut4, Snta1, Ormdl3, Zswim2, Gale, Slc38a10, Pon2, Actl11, Pnpla7, Rbm14, B4galt7,
Arpc4, S100a16, Ppp2r1a, Fam111a, Trib1, Sgsm2, Spaca7b, Patl1, Cobll1, Pfn4, Prr7, Dlx6, 4933424G06Rik, Mycl, Cytl1, Rwdd3, Timm9, C2cd3, Nob1, Gm4131, Manf, Kcnab1, Mdga2, Atp4a, Necap1,
Cdk16, Plek2, Umodl1, Ap3b2, Atp8b4, Tsen54, Trpm7, Il27ra, Eif4e2, Dnajc16, Mtmr9, Mtus2, Gapvd1, Asxl3, Slc30a1, Ppic, Zyx, Zfp120, Ehd3, Zmym6, Vstm5, Cyld, Oat, Tle1, Lypla2,
Gm28539, Ei24, Dnlz, Prss50, Nat14, Asl, Eln, Spryd3, Dcst1, Zfp362, Wdr4, Rhno1, Hgsnat, Rbl2, Ccdc102a, Fndc11, Morc3, Cacng6, Nde1, Mgat4d, Ppfia4, Fastk, Nudt22, Kcnj10, Ywhab,
Dixdc1, Ncoa1, Etv4, Cdk5, Scrt2, Ttpa, Sgk1, Lrrc75a, Pcdh18, Hibadh, Cnn3, Zfp184, Eif5a, Rgs14, Kcnmb1, Moap1, Cdk2ap2, Tmem106c, Bmf, Zswim9, Tm9sf3, Abcg3, Cox5b-ps, Tex26, Sh3d19,
Fbxw8, Anapc10, Qki, Plk1, Dnajc18, Hmgcr, Hsf1, Oprm1, Atp2a2, Mex3d, Zfp595, Cblb, Ccdc9, Prss27, Dad1, Ahrr, Ucn, Gata2, Tnpo3, Gpat2, Hyou1, Adamts2, Rims1, Nsmce4a, Gpr45,
Zscan29, Fam89a, Bst1, Septin3, Phox2a, Cep104, Mycbp, Chchd2l2, Impdh2, Cbln3, Dysf, Rpap3, Aldh1b1, Trim68, Fam117b, Zdhhc12, Acads, Exd2, Brf1, Psd, Alyref2, Zc3h6, Atxn2, Prpf40a, Dnase2a,
Dbr1, Cfap54, Sv2b, Cep76, Dvl1, Trim28, Sez6l, Marchf10, Amz1, Ikzf3, Mical1, Msantd1, Drc4, Pkn3, Rabgap1, Lxn, Bckdk, Arhgap26, Acsl1, Serpina12, Rhpn1, Jrk, Dbndd1, Gtf2ird2, Jazf1,
Bud13, Opcml, Rnf31, Slitrk3, H1f2, Ptchd3, Wee1, Decr2, Abcb8, Rbm11, Hoxa10, Bnc2, Cdca5, Tmem11, Tbc1d16, Cdk5rap2, Gcc2, Slitrk5, Ncapd2, Lrrc7, Timm8a2, Scnn1g, Mrpl22, Cfap97d1, Upk3a,
Mt2, Snap29, Wdr46, Sack1g, Raf1, Cyp51, Epb41l2, Trim50, Rwdd4a, Caln1, Creld2, Henmt1, Map3k20, Cdh2, Mplkip, Esx1, Ipo11, Sf3a1, Bod1l, Slc9a3, Rgs3, Aldh3b1, Camta1, Fam149b, Ppm1j,
Mrtfa, Prdm14, Gba1, Lpo, Acaca, Hs6st1, Flywch2, Tex12, Phf12, Mon1b, Prm2, Kcnj8, Srrm4, Irak1, Gm3468, Abcf3, Rbms1, Adamts7, Cabin1, Hyal2, Tgif1, Pip4k2b, Bfsp1, Maip1, Ikzf5,
Pkp1, Zfp560, C1qtnf12, Arhgap40, Krtap12-1, Bcs1l, Ppp3cc, Adra1b, Maneal, Khsrp, Klhl21, Mt4, Lrrc4b, Mideas, Flot2, Gad1, Atp6v0a4, Timp3, Cfap298, Clint1, Trappc10, Lrrc27, Cdca8, Slc6a17, Dnaaf1,
Sox11, Agbl3, Actr3, Akain1, Tmem41b, Pagr1b, Crygd, Nup188, Cfap73, AI987944, Ankrd35, Krtap10-26, Pianp, Trip6, Ube3a, Npb, Pald1, Gm9925, Dnaja3, Hecw2, Masp1, Mb21d2, Tnfsf13, Zfp710, Bhlhe41,
Eml3, Apoo, Spryd4, Dnajb9, Slc44a5, Prickle4, Fgf2, Naa15, Cyb561d1, Lrp11, Myh11, Grm7, Rnasel, Icosl, Pygl, Meaf6, Gpr176, Cort, Pgk1, Cenpo, Pink1, Gtf2h1, Gm10643, Rrbp1, Smc1a,
Acp6, Degs2, Aifm2, Nxnl2, Usp30, Myo18b, Nfs1, Fhit, Rprd2, Zfp882, Mrpl39, Rasgrp3, Slc16a6, Maob, Arhgef10, Lypd3, Ldah, Piga, Crb2, Zfp994, Mag, Satb2, Itk, G2e3, Tma7,
Grhl2, Pld6, Trim27, Pcyt2, Med16, Unk, Pi16, Lin37, Khdc4, Stat3, Doc2a, Gm29609, Gabpa, Gbe1, Ripply3, Cog3, Gpr132, Canx, Epx, Coro2b, Cyp2r1, Sike1, Cdc14a, Bend3, Marveld1,
Cdk1, Atp2b3, Cdnf, Krtap10-29, Mthfd1, Kif26a, Shc3, Pold1, Slc25a14, Schip1, Ddit3, Ap2a2, Aqp2, Pgr15l, Asic3, Rasl11b, Mlec, Eif2b4, Fam193b, Smurf1, Lag3, Rsrp1, Tfpt, Cacna2d1, Arhgef2,
Prcd, Adam33, Gpr18, Zfp449, Prrc2b, Hemgn, Rcan3, Eif2b1, Telo2, Gtpbp2, Cstf1, Ubl3, Sult4a1, Tns4, Sun3, Sdhaf2, Ddit4l, Cln6, Rnf217, Rspry1, Ly86, Egf, A930009A15Rik, Tmco4, Tbx15,
Cd320, Hnrnpa2b1, Stard8, Ulk4, Krt83, Siglec15, Cog7, Gcnt4, Susd5, Ubp1, Trappc6b, Lsm14b, Catsper4, Tom1, Wwp2, Rgs8, Anp32b, Cttnbp2nl, C1galt1, Nfam1, Tirap, Sertad4, Klhl34, Chmp2a, Susd2,
Ctcfl, Prelid1, Rnf8, Aldh18a1, Zfp276, Nedd9, Entpd8, Rps15a, Birc2, Ube2o, Dusp23, Rfx6, Ltbp4, Gm28047, Eef1akmt2, Tusc2, Alg6, Ggnbp2, Mmp9, Tm6sf2, Foxi1, Tmem238l, Psma5, Cdh18, Lgr5,
Gtf2h3, Wnt9b, Usp12, Kctd19, Mroh1, Prune1, Septin1, Hnf4a, Dmrta1, Peg12, Sspn, Col4a4, Cpsf7, Gabrr2, Cpxm2, Il22ra1, Rassf3, Arfgef3, Dlat, Fam228b, Gsdmd, Prr11, Gnas, Arhgap1, Mtmr10,
Nppa, Tmsb4x, Lrrc49, Sgsh, Tspan18, Prkd3, Vim, Map3k15, Atg14, Tmem131l, Gli3, Rims4, Htatip2, Scoc, Tube1, Eef1a1, 4930507D05Rik, Atp2a3, Il20ra, Dhrs9, Pmpca, Sh2b1, Usp27x, Sst, Akap12,
Spata3, Vill, Lrrc14, Uroc1, Gm12728, Agtrap, Tpcn1, Efemp1, Smg9, Rnf19a, Tmem39a, Map3k12, Smim5, Arf5, Nrde2, Otub1, Mga, Cnih4, Cnksr1, Hivep2, Lamtor2, Gid4, Map1lc3a, Bpifa1, Arl1,
Cyp4x1, Col6a3, Foxo3, Rhbdf1, Nfkbia, Thap11, Simc1, Gjb6, Kcnh5, Il17ra, Sh3rf1, Cd28, Ucp3, Ninj1, Ctps2, Csdc2, Cdkn2aip, Zfhx2, Ncan, Nebl, Prlh, Mc5r, Pcsk7, Psrc1, Mboat7,
Phf24, Rida, Chpt1, Stx17, Trib3, Mmd, Plekha6, Tyrobp, Spr, Tesk1, Krt87, Cd46, Strn3, Hdac7, Tmc6, Lctl, H2-K1, Cyb5r2, D3Ertd751e, Prpf4, Ccdc116, Tagln3, Frmd3, Ube2d2b, Rph3al,
Gstp2, Kcnk12, Wbp2, Appl1, Dnah1, Zfp784, Dtwd2, Hibch, Nat8l, Zfp691, Ppp2r3a, Cutc, Vdac2, Morn2, Myo5a, Anapc16, Pheta1, Gsn, Fkbp15, Drg2, Elavl2, Gm10160, Dcps, Psmd5, Arfgef2,
Ttc39b, Ccr6, Mbd5, Fchsd1, Arf3, Chchd5, Slc47a1, Cox4i2, Rragc, Luc7l3, Sarnp, Ddx52, Fgf5, Elp2, Pnma8a, Arid2, Pik3cd, Ighmbp2, Zfp114, Pes1, Sall3, Alppl2, Sorcs2, Efcab11, Mknk2,
Sec22b, Glipr1l2, Zxdc, Gabbr2, Xntrpc, Psmd1, G3bp1, Esrp2, Adamtsl3, Prss57, Hdhd5, Pak1ip1, Stk24, Fundc2, Cox6b1, Slc30a3, Spns1, Erbb2, Wwp1, Syt13, Anxa3, Zbtb49, Dennd6a, Fam217b, Rhbdd2,
Actn4, Supv3l1, Ca5b, Mocs2, M1ap, Eva1b, Phactr3, Nrsn2, Gm5464, Sh3gl2, Gm16181, Slc27a6, Timm17b, Hycc1, Atad2b, Tmem143, Bhmt2, Slbp, Lrig3, Dcp1b, Ormdl1, Lmbr1l, Ccdc34, Cpeb3, Lmln,
Oxct2b, Prpf38b, Shcbp1l, Acot11, Mpv17l, Tet3, Ap4s1, Acin1, Cln3, Add2, Mitf, Hectd4, Thnsl2, Nip7, Mab21l4, Gabbr1, Lrrc36, Egln2, Cnga3, Eeig2, Rps20, Cryab, Zbtb12, Upb1, Mtfmt,
Bach2, Ppp1r14a, Pld3, Lrpap1, Smarcad1, Gm3625, Mmaa, Apc2, Pcid2, BC049762, Trim56, Ebna1bp2, Zfp719, Tmem229b, Nicn1, Pid1, Lamb2, Prdm10, Mzf1, Itga4, Pnoc, Nfia, Rnf26rt, Agk, Cox6a1,
Dcaf4, Gpr75, Zfas1, Ttc34, Sycp2, Slc10a4-ps, Cdhr1, Coq8a, Gk2, Gadl1, Max, Mob3c, Cyp27a1, Igfbp3, Cav2, Heca, Bach1, Nfkbid, Ndc80, Ddx55, Cmtr1, Wdr11, Cecr2, Tmem163, Calcoco2,
Pdcd4, Mkks, Gabpb1, Evi5l, Hagh, Gucd1, Nras, Fgfrl1, Myl6, Rbm15b, Ccl27a, Dnajb14, Cr2, Plxnc1, Aldh6a1, Ms4a13, Rae1, Suds3, Ubxn6, Gpcpd1, S100a13, Plekhf1, Scnm1, Slc7a4, Nmd3,
Urod, Atrnl1, Pde4a, Magi1, Procr, Phf2, Rhobtb2, Ppm1d, Ulk3, Mccc1, Nkd2, Cracdl, Washc1, Rnf32, Il1rapl2, Vti1b, Csgalnact1, Smc4, Aimp1, Ch25h, Zdhhc25, Tcf15, Sec62, Zfp609, Tmed2,
Egflam, Eprs1, Akt2, Topbp1, Nkx2-1, Wfs1, Prps1l3, Pkd1l1, Crlf3, Gigyf2, Sgta, Efs, Nacc2, Atg4d, Gm9903, Cyb561d2, Inpp5k, Pex14, Snx14, Hat1, Cntnap5c, Cdc42se1, Fggy, Gse1, Tfdp2,
Slc60a2b, E230025N22Rik, Xpc, Txnl1, Cst7, Hmgn2, Smim33, Slc24a3, Dock7, Ppp6r3, Wdr59, Nbdy, Arhgap12, Lrrc57, Kxd1, Slco5a1, Bola2, Slc75a1, H2ac4, Chaf1a, Lrrn2, Kbtbd2, Dnajc15, Svop, Chrna4,
Otop3, Alg2, Pou6f1, Bag4, Vps9d1, Wif1, Eloa, Rcc1l, Polq, Frrs1, Hmgcl, Rpl10l, Fbxo7, Ntrk3, Zfp488, Ctns, Mnx1, Ect2, Tmem178b, Bnip3l, Cenps, Dnmt3l, Gab1, Kif19b, Npr3,
Arpc5, Nkain1, Vgll3, Kbtbd12, D8Ertd738e, Cd109, Slc48a1, Dll1, Dapk3, Hepacam2, Taz, Oga, Plekho1, Fam227a, Rtraf, Dusp9, Ccng2, Lysmd3, Klhl24, Pelo, Nalf1, Fam133b, Top2b, Prdm6, E2f5,
Rnf113a1, Six3, Slc17a9, Ubxn8, Sh2b3, Bcl9, Krtap4-24, Pah, Zc2hc1a, Myt1, Rab3il1, Arhgap36, Arl6ip5, Srpk1, Spp2, Prr18, Tlr1, Glra3, Hoxd10, Rce1, Cdc42ep1, Rabggtb, Tkt, Slc25a32, Ankrd40,
Adi1, Hmx2, Ddx4, Gdf9, Tfrc, Gria4, Rpl26, Spink2, Smtn, F11r, Ift74, Fgr, Paox, Khdrbs1, Fam234a, Sfmbt1, Prss32, Gpn1, Vangl1, Dipk1c, Zfp943, Fgf12, Dedd, Tunar, Fbxl17,
Lsg1, Npas1, Pnp, Focad, Vps26c, Myh2, Exoc8, Cd74, Nrap, Avl9, Rabepk, Ypel1, Rfx5, Lztfl1, Rnf41, Sfmbt2, Arhgdia, Skil, Grm2, Nek5, Skp2, Cep95, Vhl, Dbil5, Epcam,
Lrig1, Tshz3, Cilp, Mcts2, Il3ra, Tnfaip8l1, Brpf3, Zrsr2-ps1, Pla2g4b, Kank3, Ifi27l2a, Nme3, BC025920, Zfp516, Slc16a8, Bcap29, Dlg2, Micu1, Plagl2, Dgkk, Rgl1, Tmc7, Crkl, Hmbs, Chst9,
Thbs4, Timp1, Msln, Dnal1, Nmrk2, Lhx2, Exo5, Mrpl13, Slc45a4, Ddx31, Usp10, Cbln2, Nono, Slitrk4, Ddx1, S100z, Kcnj2, Syk, Slc35d2, Gsx1, Gmeb2, Cldn10, Rnase4, Fip1l1, Selenok,
Tnfrsf22, Irx2, Fer, Nrtn, Ms4a15, Dab1, Rai2, Traf3, Taf13, Grik5, Clec3a, Pals2, G6pc3, Nmnat3, Bdkrb2, Tifa, Anapc1, Pnldc1, Foxa1, Siah1a, Zkscan1, Mocs3, Cxadr, Galns, Btbd6,
Brsk2, Ampd2, Tmod3, Map3k6, Polr2a, Samd8, Mtln, Sdf2l1, Tsc2, Mbtps2, Lcorl, Upk3bl, Ptrh2, Kif13a, Taco1, Cd160, Camk1, Echdc1, Eif3e, Tmem208, Slc22a12, Spon2, Itgb5, Vma21, Tmem119,
Popdc1, Mmp25, Parp8, Gm12830, Ppm1f, 1700069L16Rik, Cxxc1, Mef2a, Dolk, Rb1cc1, Ints11, Prrt2, A230072I06Rik, Gar1, Ehd4, Bcar3, Tmem263, Inpp5j, Orai2, Spa17, Zfp36l2, Pla2r1, Katna1, Cdhr5, Dguok,
Ppil1, Pex11b, Aktip, Zfp827, Ntm, Sox13, Uqcrc2, Chmp6, Slfn1, Dzip1, Narf, Ermp1, Cpq, Wfdc13, Tm6sf1, Gjb1, Gm14190, Hnf1b, Hirip3, Rpl15, Qser1, Lcn5, Trmt44, Acsl3, Psmb6,
Rnh1, Mmp14, Nelfa, Cacna1h, Kcnc1, Ephx1, Cdt1, Glul, Trnt1, Swt1, Sccpdh, Ndufaf6, Nlk, Sugp2, Tlcd5, Desi2, Scara3, Ap5b1, Cox8b, Krt33a, Ptrh1, Rad54b, Zfand1, Abca3, Gal,
Unc93b1, Mapkap1, Iah1, Cap1, Arl14ep, Plvap, Npcd, Abcc8, Slirp, Pfn1, Shkbp1, Tmem147, Fam168a, Slc9a5, Plaat3, Adcy1, Ube2f, Zbtb20, Mrpl27, Aph1b, Dbp, Nop56, Phka1, Krt2, Pafah2,
Rimklb, Pm20d2, Snorc, Rpp25l, Cfap100, Asb15, Gm11149, Irf5, Krtap15-1, Cacnb3, Pwwp3b, Epn2, Zc3h12c, Lrrtm1, Zswim5, Exosc5, Hmgn1, Llph, Atp1b2, Aldh8a1, Pla2g2c, Klk8, Cited1, Lrrfip1, C3,
Srsf10, Chst2, Nmi, Ttc33, Tpst1, Cnnm3, Thoc2, Pcnp, Rap1gds1, 1700056E22Rik, Dph1, Dvl3, Mcm8, Slc52a3, Grifin, Shmt1, Galnt3, Zfp597, Strada, Zc3h4, Pogz, Tro, Tulp3, Rgs20, B3galt4,
Adra1a, Rpl22, Anxa2, Cfp, Sult2b1, Tmem98, Armc9, Scn9a, Als2cl, Rufy3, Mtch1, Msc, Ube3b, Apex2, Plau, Inppl1, Tead3, Tor1aip1, Spring1, Klhl42, Adarb1, Fam53b, Scx, Rell1, Abcb9,
Ikbip, Heyl, Nat8f1, Fbxw11, Dennd3, Nr1d1, Scaf4, Col17a1, Slc39a8, Zfp948, Nucks1, Agbl2, Msmb, Ice1, Ube2d3, Sms, Ehhadh, Acvr1c, Ccer1, Sinhcaf, Ddx10, Capzb, Cd209b, Gjb2, Cldn3,
Baiap3, Ddx47, 4930503L19Rik, Dazap1, Hmx3, Cdc34, Gm21738, Ca11, Pan3, Csf3, Ajap1, Ulk1, Hormad2, Tex101, Snf8, Lhfpl4, Mgrn1, Sema5b, Rmdn1, Psd3, Sdr39u1, Lap3, Rars2, Gde1, Ranbp3l,
Washc3, Slc24a5, Serinc2, Scgb1c1, Ror2, Rgp1, Myl9, Gapdhs, Tktl2, Dpysl4, Arhgap28, Vstm2b, Nsdhl, Sox9, Zfp961, Pvr, Mboat1, Slc30a4, Zbtb37, Mast4, Cpsf4, Ska2, Apip, Zar1, Tbcc,
Lysmd4, Kmt2e, Thumpd3, Gm42878, Tspan13, C4b, Styxl1, Bcl7c, Rpl36a, Rnf122, Gm9945, Samd15, Septin9, Dclre1b, Nipa2, Ufl1, Cdr2, Cd276, Ank3, Rfc2, Adgra3, Cldn24, Aste1, Hif3a, Armc8,
Acbd4, Fam131c, Trav13-5, Atp5mj, Cldn16, Arid4b, Trbv19, Uchl1, Zbtb24, Gm20458, Nxn, Pate2, Zcchc3, Eif2ak4, Morc4, Usp29, Slc7a7, Or2z9, Vta1, Clmp, U2af2, Mgat4a, Asns, Map1a, Ypel5,
Maco1, Pds5a, Birc6, Zbtb11, Ptges3l, Atf7, Wars2, Tmem14a, Fam161a, Anxa8, St3gal2, Man1c1, Asxl2, Mst1, Hbs1l, Pkn2, Otub2, Sec23b, Celsr3, Zfp791, Il13, Pkdcc, Caskin2, Galnt17, Utp6,
Hnrnpu, Letmd1, Xpo5, Kmt2b, Tnfsfm13, Sgip1, Nfib, Slc22a15, Nes, Vezt, Rab3c, Nxf2, Cadps, Wwox, Ccdc178, Atp2a1, Cdk9, Ift20, Dnajc30, Ankrd34c, Ilkap, AI854703, Polb, Bdnf, Sec61b,
Toe1, 8030474K03Rik, Ric8b, Uqcr10, Fev, Nxph4, Trib2, Tyw3, Sbf2, Lsm8, Tmem177, Kdm8, Rraga, Anks1, Fam98a, Sp2, Tgfbr3l, Pold2, Tmem170b, Trpm4, Sema4b, Sptbn1, Susd4, Chn2, Irf2bp2,
Slc23a2, Wsb2, Kcnh2, Nckap1, Skic3, Fuca1, Nmral1, Psme3, Ndufa9, Lrwd1, Fam222b, H3c1, Tph2, Tmem170, Tmem174, Prorp, Tab3, Rnf126, Bdp1, Lysmd1, Trim26, Plekho2, Gm7008, Cse1l, Proser2,
Abcc9, Sipa1, Sdcbp, Pot1b, Tyro3, Cxcr6, Slc2a1, Znrf2, Baz2a, Hemk2, Tnip2, Fat1, Wfdc2, Fau, Cfap119, Arxes2, Egr2, Diablo, Gm20521, Zfp472, Cacna1d, Cdca7, Il4i1, Slc25a31, Slc29a2,
Rgs9, Nrip3, Uck2, Foxl2, Elmo1, Syt1, Ankrd63, 8030441M13Rik, Atg3, Runx2, Crtc2, Tmem127, Ffar4, Calml4, Ccdc163, Preb, Nop10, Peg10, Hspd1, Pthlh, Pip4p1, Ruvbl1, Sox8, Morc2a, Sall4,
Scml4, Mtfr1, Ciz1, Mib2, Pabir2, Son, Jup, Mgll, Lcn2, Pcyox1, Adat2, Scap, Xkr7, Sfxn5, Syngap1, Foxn1, Senp2, Macrod1, Slmap, Aym1, Peli1, Aak1, Vps25, Setd1a, Hsd17b1,
Top6bl, Cstf2t, Uqcc6, Dgkq, Acss1, Ap1g2, Atp6v0a2, Armc5, Cdca3, Tmem239, Sh2d7, Pgam1, Ap5m1, Plekhg3, Cdkl2, 9930022D16Rik, Pramel12, Stoml1, Raph1, Susd3, Cep290, Dtnbp1, Diras1, Lpcat1, Pars2,
Kctd20, Dlc1, Kif9, Sema6c, Rnf20, Pak4, Blcap, Cct3, Pmf1, Cdc20b, Rcor1, Pacsin3, Pitpnm1, Fgf13, Gm20696, Lingo3, Kif11, Ncf4, Rassf4, Tmem42, Exosc1, Pcdhac2, Zkscan5, Gm8281, Rnaseh2a,
Cacna1c, Rcn2, Arl5b, Fam110b, Ccdc121rt3, Pllp, Manba, Itln1, Gon7, Cipc, Zfp687, Grid2ip, Cenatac, R3hdml, Matk, Ttyh2, Sgk3, Wdr73, Foxe3, Smim17, Hnrnpul2, Ptpn2, Entpd5, Oas3, Camkv,
Ascc3, Ufsp2, Dnah7c, Ccdc3, Or51i2, Cep295, Col7a1, Atoh8, Atp6v1c2, Slc41a3, Otos, Git1, Mgam, Rps24, Krt12, Mtnap1, Scnn1b, Fam131a, Mme, Entpd6, Bsn, Timm23, Ca8, Pcdh10, Zbtb10,
Top3b, Ighg2b, E130208F15Rik, Pcdh11x, Syde2, Klhl18, Pou2af1, Bpifb4, Phf7, Dcdc2c, N4bp2l2, Trf, Map4k1, Gfap, Gm3336, Glis3, Vcpip1, Stox1, Ecm1, Slc23a1, Plrg1, Atosa, Thumpd2, Jade2, Rab27a,
Arhgef19, Cdk11b, Tbkbp1, Tcirg1, Mex3a, Ank2, Homer2, Usp40, Snx17, Tnik, Vax2, Adamts4, Trpv1, Slc44a3, Pno1, Zfp462, Prickle2, Hdgfl3, Tpm3-rs7, Fbxw9, Cwc27, Cldn14, Lonrf3, Radil, Fam163b,
Clcnkb, Trim36, Trub2, Zfp677, Phlpp2, Gga2, Kcnc4, Srsf11, Zdhhc23, Slc11a1, Mis12, Impdh1, Rps19, Ferry3, Tuba3a, Polr1has, Dhcr24, Ubn1, Epha8, Mettl21a, Cmtr2, Mcu, Slc26a2, Efhc1, Cflar,
Sp1, Zbtb47, Atpsckmt, Chst10, Rimkla, Fxyd7, Tmem186, Rhcg, RP23-233O1.1, Ctsh, Sphk1, Btrc, 1700029H14Rik, Klf13, Zfp984, Cdh1, Irf9, Krtap12-23, Spns2, Ugt1a6a, Tchp, Hadhb, Ythdc1, Bmp2k, Ppp3r2,
Ccdc97, Zmynd8, Neil2, Col6a5, Tes, Hacl2, Fcsk, Pcgf1, Nudt19, Thrap3, Plk3, Slc13a3, Zc2hc1c, Shb, Gm20517, Pik3c3, Eid2, Frmpd1, Slc37a1, Cnnm4, AW554918, Ccdc149, Tecr, Flnb, Polr2m,
Kif4, Dnajc24, Mtnd2, Gm2a, Cdca2, Cirbp, Gm11175, Nop58, Mtnd6, Prdm13, Plekhg4, Ccser2, Ccdc88a, Sox5, Magix, Dph7, Spry4, Carmil3, Or4b1b, Fancf, Eef1e1, Snx33, Lpcat3, Mgme1, Qprt,
Rtn1, Dr1, Wdr93, Ttc1, Tlx2, Ripor2, Habp4, Prkg1, Zfp771, Rcor3, Gemin7, Rab15, Maged2, Sec14l5, Gab2, Mief2, Cpped1, Chordc1, Sec61g, Luc7l, Aldh4a1, Fkbp2, Arfgap3, Pde9a, Cysltr2,
Asic2, Fam168b, Wfdc10, Mxra8, Rab5if, Cadm2, Aff2, Zfp553, Ap4e1, Doc2g, Vamp1, Epb42, Catip, Ccn3, Zdhhc18, Tmbim1, Tmem72, Dnajb8, Smoc2, Rbks, Cyp2t4, Hfm1, Itga6, Plch2, Smim14,
Zfp414, Lrrc51, Hint2, Erich6, Ovca2, Slc16a12, Upf1, Cplane2, Smarca4, Tshz2, Gga1, Ston2, Slc6a21, Pck1, Gm2956, Slc20a2, Zfp759, E2f2, Rgs6, Agpat1, Pax2, P4ha2, Sgsm3, E2f8, Alg10,
Ssr1, Palb2, Inpp5a, Gtf2a1, Adprh, Xpo6, Med17, Arhgef11, Cope, Tmem164, Znhit1, Hlcs, Arhgdig, A930004D18Rik, Obsl1, Tm2d2, Acsf2, Mcoln1, Rbm33, Rap1a, Mef2d, Psenen, Npr1, Zfp422, Sipa1l1,
Psap, Vwc2l, Ntsr1, Akap10, Scamp5, Apol7a, Prex1, Jsrp1, C2cd4c, Riok3, Dynlt1, Daam1, Rhot1, Kif1c, Arx, Mettl17, Ccl2, Col4a2, Myo5b, Fbxo34, Homez, Cyp7a1, Cracd, Tubg2, Pi4k2b,
Pdk1, Slc3a2, Ehd1, Sowahb, Sack1b, Hsbp1, Ncbp2, Ptgds, Lrrc17, Sntb1, Artn, Rab34, Tulp2, Ephb4, Celf6, Pip5kl1, Smim19, Adgrv1, Snx31, Ppox, Cks2, Topaz1, Asb1, Arl4a, Abtb1,
Cln5, Rps14, Ptpre, Homer3, E2f6, Snx18, Prag1, Id3, Nudc, Igsf9, Lypd4, Net1, Shank3, Atxn1l, Syt7, Tbc1d17, Rtn2, Sim2, Sim1, Nrxn1, Khdrbs3, Nsmce2, Nol12, Pdxdc1, Fam47e,
Ankrd50, Shroom2, Col9a3, Pth2, Kcnj5, Gnl3, Lhfpl7, Efr3b, Ppp1r12b, Zc3h11a, Bcar1, Zfp629, Itga5, Csmd1, Ccdc122, Mars2, Cyp2w1, Tmem68, Ankrd24, Thap7, Abca13, Rab43, Tox, Asmt, Lpcat4,
6330409D20Rik, Znrd2, Kcns2, Gpaa1, Fbxo9, Trim34a, Tomm20, Higd1a, Klhdc8a, Rasal3, Rundc3b, Ociad2, Sbds, Tmem167, Dgcr8, Hykk, Rnf123, Col20a1, Azin1, Hipk2, Rgs9bp, Lama4, Cacfd1, Gata3, Ripor3,
Amdhd2, Gpatch1, Adgrl4, Bace1, C2cd2l, Arl2bp, Spindoc, Slc2a13, Gm11733, Eepd1, Rsph10b, Vamp3, Fads1, Mettl25b, Ccdc33, Sh2b2, Ranbp6, Hap1, Mapda, Got1, Evpl, Srsf12, Rbm4b, Pgc, Slc39a11,
Fxr2, Spart, Ppig, Neurog3, Serpine2, Syt5, Gpr152, Sertad1, Teddm2, Gins1, Dcxr, Amotl2, Kiaa1522, Gpbp1l1, Nat9, Stard10, Scrn1, Otp, Cetn1, Sh3bgrl3, Uba52, Qtgal, Nr4a1, Cdc42ep5, Irgc,
Zfp110, P2rx4, Mkrn1, Pdgfra, Casp3, Tmem192, Casz1, Foxf1, Mak, Ago2, Golga5, Eng, Arfip1, Gpkow, Dock4, Lgals4, Nop2, Ppp1r1a, Galnt6, Cnot12, Nr1i3, Csf3r, Cmtm2b, Zc3h14, Srebf2,
Hspe1, Slc7a1, Fam43a, Gja3, Ica1, Lyn, Deup1, Stx18, Triap1, Exoc1l, Cct6b, Tcam1, Tmem258, Trpm5, Pfdn4, Plb1, Map3k5, Gm26965, Pam16, Tmem116, Rsph3b, Tspan7, Cenpx, Mical2, Egfl8,
Tardbp, Klhl26, Smyd2, Tesc, Sgf29, Dhrs1, Zfp583, Npw, Srgap3, Prpf39, Amn, Slc35a3, Paxbp1, Nell2, Gm49486, Nsun5, Trappc11, Tmem88, Pjvk, Fstl3, Klhl32, Slc15a4, Gas2l3, Cldn1, Cep112,
Mri1, Psip1, Apmap, Pde8a, Sack1h, Gm1043, Smim13, Grn, Arhgap19, Gm20449, Tmbim4, Orc1, Esyt3, Rnf5, Mylk3, Nrxn2, Pax7, Enox2, Gjc2, Elp6, Tpbg, Pwwp3a, Zer1, Ankrd6, Grk2,
Shd, Slc30a7, Ciapin1, Rorc, B3gnt9, Myl4, Ctrc, P3h1, Tma16, Lmx1a, L3mbtl3, Homer1, Gmpr2, Alg12, Pde7b, Islr2, Wnt9a, Galnt7, Gosr2, Ilk, Cdh10, Emc8, Myl12b, Ammecr1l, Podnl1,
Thpo, Mcmbp, Itpripl1, Rabac1, Ehbp1l1, Dynlt4, Spcs1, Tspan2, Med18, Dpy19l4, Tfam, Fancd2, Arsk, Psmd7, Ppp1r16b, Foxp2, Gbp4, Fbxo31, Rdh8, Pcmtd1, Irf8, Catspere2, Maf, Gm3512, Lrrc3,
Trappc12, Cnr1, Hmgxb4, Asap3, Gpd1, Ctrb1, Acp7, Zscan21, Vegfc, Cdc6, Nfkbil1, Gpc5, Ccbe1, Bbs2, Trpm1, Cs, Tet1, Ccer2, Zfp367, Slc5a6, Kitl, Ap1ar, Asah1, Mrpl30, Kdelr3,
Arid1b, Aldh1a3, Os9, Nhej1, Proser1, Tbl2, Ndufaf2, Uap1l1, Lin28a, Cul5, Spon1, Vav3, Actg1, Bud31, Coro6, Ccsap, Fcho2, Sfrp2, Mmrn1, Kiaa0100, Trim62, Slc29a1, Nacad, Jarid2, Cep63,
Ell3, Atp2b4, Lgmn, Rapgef3, Atp5mf, Meak7, Pkib, Ccin, Apoc2, Trappc1, Tbc1d2, Cxxc4, Six5, Zfp558, Tfr2, Nop53, Clcn2, Cacybp, Rybp, Osgin2, Samhd1, Pskh1, Sltm, Ube2h, Minar1,
Il11ra1, Erlec1, B230104I21Rik, Abcg1, Flrt1, Sgms2, Prepl, Strip1, Hcn3, Rin1, Mon2, Hspa13, Tenm4, Sptssa, Smg1, Sohlh1, Clstn2, Clasrp, Bcor, Magt1, Znhit3, Slc35b2, Vma22, Apba3, Mcrip2,
Galr3, Ccn5, Srpk3, Trp53rka, Gnpat, Fbxl9, Abca16, Tyw1, Cd86, Taf15, Mtnd1, Rexo2, Rfxap, Usp24, Celsr1, Pou2f2, Pcbd2, Tmem161b, Myom1, Pkig, Slc27a5, Socs2, Rhoc, Dok2, Gatd1,
Wnk2, Or8s10, Cntrl, Ikbkb, Tmem123, Timm8b, 9030624G23Rik, 3300002I08Rik, Arg1, Alkbh5, Edem2, Arl3, Drc3, Nr2e1, Zbtb26, Rln1, Kif28, Txn2, Gnb1l, Zzef1, Cpz, Lmcd1, Arl2, Rps29, Trpc4ap,
Txndc15, Nfu1, Fhl3, Afg3l1, Gpr153, Coro2a, Ubxn2a, Kidins220, Htra3, Wdr19, Lnpk, Gen1, Akt3, Nudt1, Cdh13, Cfap74, Pdk2, P2rx5, Phyhip, Snd1, Akr1c14, Zfp563, Cisd2, Zfp746, Letm2,
Il21, Krt16, Nkx2-2, Gpc1, Mroh3, Zfp641, Ark2n, Mettl25, Mt3, Ssx2ip, Rpl7, Kremen1, Spata33, Ess2, Mfap3l, Parva, Ldhal6b, Cyfip1, Ro60, Fsip2, Rpa1, Rsad1, Slc16a1, Rps8, Cntfr,
Flt3, Impa2, Fars2, Msn, 1700020L13Rik, Slco4a1, Phf21b, Pdcl3, Itpk1, Cnn1, Ptbp2, Atp6ap1, Tbx20, St14, Rnf34, Nsmce3, Rbmxl2, Fbxw17, Cxcl16, Bcl2l11, Fndc3c1, Tmem184a, Gpr183, Egfl7, Phc3,
Cldn7, Npm2, Mid1, Pknox2, Pnma3, Ubxn7, Dmrtc1b, Elf1, Zfp9, Grpel1, Prcp, Disc1, Adck5, Polr2i, Ppp1r14bl, Gm3739, Ahsa2, Gm20503, Mrps18b, Ptprn, Ipo4, Aqp11, Ap2a1, Dnajc22, Tmem196,
Slc1a2, Tlk2, Inka1, Large1, Mapk14, Bin3, Stx6, Whrn, Arpc3, Khnyn, Mrpl24, Btla, Ppp4r3a, Cracr2b, Fabp5, Zfp804b, Aifm3, Cacna1s, Lrrc15, Yipf1, Apobec1, Zfp11, Axin2, Piezo1, Pum1,
Slc14a1, Ap1g1, Zfp236, Slc50a1, Syce3, Trbv12-2, Acer2, Thoc3, Dync1h1, Gm6034, Tnrc6b, Shisal2a, Dtx2, Zkscan2, Srcin1, Mlip, Tbc1d23, Arfip2, Mettl8, Lrrc61, Inf2, Gclc, Blm, Elmod3, Sharpin,
Sack1c, Apol8, AU041133, Txndc9, Midn, Klf7, Wac, Grm8, Rnf145, Sdcbp2, Nexn, H2ac7, Cyb5r4, Epb41l5, Tmem9b, Ube2m, Fam178b, 2410002F23Rik, Nrf1, Akap7, Brms1l, Fto, Agxt, Syne2, Ms4a20,
Uimc1, Ttll13, Sypl1, Podxl2, Tmprss5, Kbtbd4, P4htm, Usp20, Rpsa, Crem, Abcg2, Tmem59, Cd83, Nphp3, Crygn, B3gnt7, Ribc1, Vpreb1b, Zranb3, Ap1s1, Cav1, Rps6kb2, Kcnk16, Csgalnact2, Lrrc8b,
Wfdc3, Scp2, Top3a, Slc26a10, Rpl34, Coa4, Spdl1, Tceal3, Rps6kc1, Elobl, Ccn4, Stxbp1, Vsx1, Pdgfd, Txnl4b, Sulf1, Hspb8, Rpp21, Ubl5, Sdccag8, Odr4, Catsperg1, Rptor, Fank1, Dusp7,
Inhca, Igfals, Sema4a, Atox1, Brap, Baiap2l2, Smg6, Cetn4, Kif15, Cfap61, Gpatch3, Inhbe, Ccdc69, Ctdsp2, Cmtm7, Eif4g3, Gm4707, Vps45, Stau2, Rbm42, Tmed9, Slc30a9, Cyb5b, Padi3, Tubgcp2,
Exoc3l4, Ssr4, Bbs9, Fbxo2, Snrnp200, Tdrd7, Fitm2, Mcm3, Mrpl58, Aqp7, Phactr4, Hace1, Slc35g2, Dusp13, Eif2a, Tle4, Taf8, Brinp3, Cul9, Ube2l6, Gstm5, Arxes1, Katnal1, Ly6g5c, Spata31e2,
CK137956, Tspyl2, Bud23, Ccdc92, Actn3, Errfi1, Ptch2, Pdk4, Fignl2, Uxt, Cdc25a, Nrip1, Cdc25b, Mafb, Rfk, Gm10722, Arhgap17, Vwf, Bloc1s3, Rpl22l1, Kcnip2, Stk33, Smyd1, Fubp1, Atp6v1g2,
Capza1, Smco4, Ciao3, Daxx, Cd19, Cntnap3, Rsph9
